GO term: tRNA wobble position uridine thiolation
Species: Sus scrofa
Database: Gene Ontology annotations
Description: The process in which a uridine residue at position 34 in the anticodon of a tRNA is post-transcriptionally thiolated at the C2 position. This process involves transfer of a sulfur from L-cysteine to position C2 by several steps.
Identifier: GO:0002143
Synonyms: tRNA wobble uridine thiolation; wobble position s2U biosynthesis
Parent terms: is a tRNA wobble uridine modification; is a tRNA thio-modification
Child terms with annotated genes: mitochondrial tRNA wobble position uridine thiolation (1)
Aspect: biological process
Evidence codes: IBA biological aspect of ancestor; IEA electronic annotation

Genes annotated directly (1):
- MOCS3 (molybdenum cofactor synthesis 3): involved in, IEA; IBA

Genes annotated directly: involved in, IBA (4):
CTU1, CTU2, LOC100516084, MPST

Further genes annotated to more specific terms (1):
TRMU
